Relations of Homo sapiens TMEM132C in curated interaction databases, through Pathway Commons

TMEM132C interacts with MAP1LC3A (IntAct/BioGRID) [PMID 35044719]; PPP1CA (IntAct/BioGRID) [PMID 19389623]; RPL19 (IntAct/BioGRID) [PMID 30021884].